Organism: Homo sapiens
Source: Human Phenotype Ontology gene annotations

Genes with this phenotype in their diseases (16):
- LRP12 (LDL receptor related protein 12): Oculopharyngodistal myopathy (ORPHA:98897, frequent)
- SH3TC2 (SH3 domain and tetratricopeptide repeats 2): Charcot-Marie-Tooth disease type 4C (ORPHA:99949, occasional)
- ABCD3 (ATP binding cassette subfamily D member 3): Oculopharyngodistal myopathy (ORPHA:98897, frequent)
- ALS2 (alsin Rho guanine nucleotide exchange factor ALS2): amyotrophic lateral sclerosis type 2, juvenile (OMIM:205100); juvenile primary lateral sclerosis (OMIM:606353)
- PABPN1 (poly(A) binding protein nuclear 1): Oculopharyngeal muscular dystrophy (ORPHA:270, frequent)
- SBF2 (SET binding factor 2): Charcot-Marie-Tooth disease type 4B2 (ORPHA:99956, occasional)
- NOTCH2NLC (notch 2 N-terminal like C): Oculopharyngodistal myopathy (ORPHA:98897, frequent)
- EDN1 (endothelin 1): Auriculocondylar syndrome (ORPHA:137888, frequent)
- RILPL1 (Rab interacting lysosomal protein like 1): Oculopharyngodistal myopathy (ORPHA:98897, frequent)
- GNAI3 (G protein subunit alpha i3): Auriculocondylar syndrome (ORPHA:137888, frequent)
- PLCB4 (phospholipase C beta 4): Auriculocondylar syndrome (ORPHA:137888, frequent)
- GAA (alpha glucosidase): Glycogen storage disease due to acid maltase deficiency, infantile onset (ORPHA:308552, frequent)
- ATP13A2 (ATPase cation transporting 13A2): Kufor-Rakeb syndrome (ORPHA:306674, frequent)
- NUTM2B-AS1 (NUTM2B antisense RNA 1): Oculopharyngodistal myopathy (ORPHA:98897, frequent)
- FRAS1 (Fraser extracellular matrix complex subunit 1): Fraser syndrome 1 (OMIM:219000)
- GIPC1 (GIPC PDZ domain containing family member 1): Oculopharyngodistal myopathy (ORPHA:98897, frequent)

Phenotype: Tongue muscle weakness
Reduced strength of the tongue musculature, resulting in difficulties moving the tongue and possible accompanied by dysarthria or dysphagia.
Identifier: HP:0000183
Parent terms: is a Movement abnormality of the tongue
